Organism: Homo sapiens
Source: Gene Ontology annotations
Aspect: biological process
Evidence codes: IBA biological aspect of ancestor; IDA direct assay; IEA electronic annotation

Genes annotated directly (4):
- FCGR1A (Fc gamma receptor Ia): involved in, IDA PMID:11711607; IBA; IEA
- FCGR3A (Fc gamma receptor IIIa): involved in, IDA PMID:11711607; IDA PMID:27670158; IDA PMID:28652325; IBA
- IGHE (immunoglobulin heavy constant epsilon): involved in, IDA PMID:30956175
- IGHG1 (immunoglobulin heavy constant gamma 1 (G1m marker)): involved in, IDA PMID:11711607

Genes annotated directly: involved in, IBA (5):
FCGR3B FCGR1BP FCGR2B FCGR2C FCGR2A

GO term: antibody-dependent cellular cytotoxicity
Cytolysis of target cells by natural killer cells, eosinophils, neutrophils, monocytes, or macrophages following engagement of antibodies bound to the target cells by Fc receptors on the effector cells.
Identifier: GO:0001788
Synonyms: ADCC; antibody dependent cell death; antibody dependent cell killing; antibody-dependent cell death; antibody-dependent cell killing; type VI hypersensitivity
Parent terms: is a type IIa hypersensitivity; is a leukocyte mediated cytotoxicity
